pulmonary valve development
Rattus norvegicus, Gene Ontology annotations

The progression of the pulmonary valve over time, from its formation to the mature structure.

Identifier: GO:0003177
Parent terms: is a semi-lunar valve development
Child terms with annotated genes: pulmonary valve morphogenesis (20)
Aspect: biological process
Evidence codes: ISO sequence orthology

Genes annotated directly: involved in, ISO (5):
Nfatc1 Tnfrsf1b Rbpj Bmpr2 Tnfrsf1a

Further genes annotated to more specific terms (19):
Smad6 Nos3 Robo1 Adamts19 Tbx20 Jag1 Robo2 Bmp4 Tgfb2 Heyl Hey1 Stra6 Slit2 Adamts5 Gja5 Smad2 Notch2 Hey2 Notch1
